MP_ABNORMAL_INTERLEUKIN_4_SECRETION
Mus musculus, MSigDB 2026.2.Mm, Mammalian Phenotype Ontology

anomaly in the production or release of a soluble factor produced by activated T-cells that induces the expression of MHC class II genes and FC receptors on B-cells and causes their proliferation and differentiation; it also acts on T-cells, mast cells and several other hematopoietic lineage cells

Exact source: MP:0008698

Members (119):
- Lat (linker for activation of T cells)
- Icosl (icos ligand)
- Tnfsf4 (tumor necrosis factor (ligand) superfamily, member 4)
- Sash3 (SAM and SH3 domain containing 3)
- Fyn (Fyn proto-oncogene, Src family tyrosine kinase)
- Rnf128 (ring finger protein 128)
- Nfkb1 (nuclear factor of kappa light polypeptide gene enhancer in B cells 1, p105)
- Samsn1 (SAM domain, SH3 domain and nuclear localization signals, 1)
- Cd28 (CD28 antigen)
- Socs4 (suppressor of cytokine signaling 4)
- Il6st (interleukin 6 signal transducer)
- Ppp3ca (protein phosphatase 3, catalytic subunit, alpha isoform)
- Mmp9 (matrix metallopeptidase 9)
- Ifnb1 (interferon beta 1, fibroblast)
- Havcr1 (hepatitis A virus cellular receptor 1)
- Il6 (interleukin 6)
- Cd274 (CD274 antigen)
- Icos (inducible T cell co-stimulator)
- Il2rg (interleukin 2 receptor, gamma chain)
- Mir21a (microRNA 21a)
- Tnfsf14 (tumor necrosis factor (ligand) superfamily, member 14)
- Ccr5 (C-C motif chemokine receptor 5)
- Cish (cytokine inducible SH2-containing protein)
- Il20rb (interleukin 20 receptor beta)
- Flg (filaggrin)
- Il25 (interleukin 25)
- Ppia (peptidylprolyl isomerase A)
- Gpr84 (G protein-coupled receptor 84)
- Arhgef5 (Rho guanine nucleotide exchange factor 5)
- Gpr34 (G protein-coupled receptor 34)
- Fpr2 (formyl peptide receptor 2)
- Ccr4 (C-C motif chemokine receptor 4)
- Cxcl16 (C-X-C motif chemokine ligand 16)
- Batf (basic leucine zipper transcription factor, ATF-like)
- Sh2d2a (SH2 domain containing 2A)
- Dusp4 (dual specificity phosphatase 4)
- Pou2af1 (POU domain, class 2, associating factor 1)
- Il17b (interleukin 17B)
- Mgat5 (mannoside acetylglucosaminyltransferase 5)
- Ctla4 (cytotoxic T-lymphocyte-associated protein 4)
- Nfkb2 (nuclear factor of kappa light polypeptide gene enhancer in B cells 2, p49/p100)
- Stk4 (serine/threonine kinase 4)
- C3ar1 (complement component 3a receptor 1)
- Tnfrsf21 (tumor necrosis factor receptor superfamily, member 21)
- Rbpj (recombination signal binding protein for immunoglobulin kappa J region)
- Prkcq (protein kinase C, theta)
- Stat4 (signal transducer and activator of transcription 4)
- Dmd (dystrophin, muscular dystrophy)
- Mospd2 (motile sperm domain containing 2)
- Il13ra2 (interleukin 13 receptor, alpha 2)
- Rad50 (RAD50 double strand break repair protein)
- Vav1 (vav guanine nucleotide exchange factor 1)
- 1700016L21Rik (RIKEN cDNA 1700016L21 gene)
- E2f1 (E2F transcription factor 1)
- Cd1d1 (CD1d1 antigen)
- Mbp (myelin basic protein)
- Spp1 (secreted phosphoprotein 1)
- Sirt7 (sirtuin 7)
- Nfil3 (nuclear factor, interleukin 3, regulated)
- Nfatc1 (nuclear factor of activated T cells, cytoplasmic, calcineurin dependent 1)
- Atf3 (activating transcription factor 3)
- Retnla (resistin like alpha)
- Il1b (interleukin 1 beta)
- Tnfaip8l2 (tumor necrosis factor, alpha-induced protein 8-like 2)
- Enpp3 (ectonucleotide pyrophosphatase/phosphodiesterase 3)
- Stat6 (signal transducer and activator of transcription 6)
- Vtcn1 (V-set domain containing T cell activation inhibitor 1)
- Il4ra (interleukin 4 receptor, alpha)
- Bhlhe41 (basic helix-loop-helix family, member e41)
- Col10a1 (collagen, type X, alpha 1)
- Nfatc2ip (nuclear factor of activated T cells, cytoplasmic, calcineurin dependent 2 interacting protein)
- Ccl2 (C-C motif chemokine ligand 2)
- Mefv (Mediterranean fever)
- Il13 (interleukin 13)
- Dtx1 (deltex 1, E3 ubiquitin ligase)
- Il21r (interleukin 21 receptor)
- Mir155 (microRNA 155)
- Ahnak (AHNAK nucleoprotein)
- Rasal3 (RAS protein activator like 3)
- Vipr2 (vasoactive intestinal peptide receptor 2)
- Gadd45b (growth arrest and DNA-damage-inducible 45 beta)
- Ebi3 (Epstein-Barr virus induced gene 3)
- Hrh1 (histamine receptor H1)
- Hcst (hematopoietic cell signal transducer)
- Orai1 (ORAI calcium release-activated calcium modulator 1)
- Ms4a4a (membrane-spanning 4-domains, subfamily A, member 4A)
- Sbsn (suprabasin)
- Clnk (cytokine-dependent hematopoietic cell linker)
- Tnfsf13 (tumor necrosis factor (ligand) superfamily, member 13)
- Nfatc2 (nuclear factor of activated T cells, cytoplasmic, calcineurin dependent 2)
- Eif2ak2 (eukaryotic translation initiation factor 2-alpha kinase 2)
- Dusp22 (dual specificity phosphatase 22)
- Slc33a1 (solute carrier family 33 (acetyl-CoA transporter), member 1)
- Mgl2 (macrophage galactose N-acetyl-galactosamine specific lectin 2)
- Cadm1 (cell adhesion molecule 1)
- Klra8 (killer cell lectin-like receptor, subfamily A, member 8)
- Ifng (interferon gamma)
- Chi3l1 (chitinase 3 like 1)
- Rftn1 (raftlin lipid raft linker 1)
- Cd300lf (CD300 molecule like family member F)
- Rsad2 (radical S-adenosyl methionine domain containing 2)
- Map4k3 (mitogen-activated protein kinase kinase kinase kinase 3)
- Mif (macrophage migration inhibitory factor (glycosylation-inhibiting factor))
- Mark2 (MAP/microtubule affinity regulating kinase 2)
- Il27ra (interleukin 27 receptor, alpha)
- Ccrl2 (C-C motif chemokine receptor-like 2)
- Ccr6 (C-C motif chemokine receptor 6)
- Igha (immunoglobulin heavy constant alpha)
- Tnfsf11 (tumor necrosis factor (ligand) superfamily, member 11)
- Maf (MAF bZIP transcription factor)
- B2m (beta-2 microglobulin)
- Il4 (interleukin 4)
- Il1rl1 (interleukin 1 receptor-like 1)
- Gimap5 (GTPase, IMAP family member 5)
- Itk (IL2 inducible T cell kinase)
- Tmem219 (transmembrane protein 219)
- Ctse (cathepsin E)
- Slamf6 (SLAM family member 6)
- Tnfrsf9 (tumor necrosis factor receptor superfamily, member 9)
